# CDC42BPA (CDC42 binding protein kinase alpha)

Organism: Homo sapiens
Source: KEA3, GTEx.coexp library
Content: genes co-expressed with the kinase across GTEx samples

Co-expressed genes (300):
ICA1L DPYSL2 VPS45 CCDC88A ZNF582-DT EXTL2 CEP126 NOVA1 PTPRD ZNF532 RTL5 NDRG3 NEGR1 DIP2C RBFOX2 SCRN1 RUSC2 KATNAL1 AMZ2P1 BLTP1 NTM MARK1 CDR2L CLASP2 NLGN1
MEGF8 CLIP3 PSIP1 ARHGAP21 SPTAN1 WASF3 CSRNP2 PLXNB3 MAGEH1 CALM2 EXD2 DTX3 ATP9A CNRIP1 DYNC1H1 ZFP90 DCUN1D4 CCDC82 MPRIP BMI1 AKT3 BRD3OS MAGI2 ANK2 EID1
COX20 LSAMP SLC26A10P RUFY2 TRPC1 GUCY1B1 KIF5B LINC02693 ZNF568 DZIP1 TRIM37 FAM168A LINC00641 CDC42BPB KLHL23 RPS6KC1 C14orf132 GNPDA2 CDS2 NCAM1 PTCHD1 SOBP KCND3 ZNF177 RAB11FIP2
MORF4L1 SLC45A1 NACAD TCEAL3 CTIF TMEM35A DDHD2 PCYT1B ENOX1 PCDHB10 TCEAL7 KIAA0408 GNAZ SYT11 HACE1 OTUD6B-AS1 REEP1 TMEM8B FAM20B RAB28 SGIP1 RPRD1A C3orf18 JAKMIP2 ADGRL3
TSPYL3 ZSCAN18 ZNF302 MATR3 SGCE GNL1 MPP2 FGD5-AS1 BTBD3 PPP1R9A SCAMP1 PIP5K1C NLGN2 PJA2 TCEA2 DCTN1 BBS7 GALNT13 BCL2L2 HERC2 DNM3 PCDHB17P KLHL42 SKP1 ADGRL1
LRCH2 WDR17 PURG FAM13B ZCCHC24 SPIN1 PRTFDC1 ASIC1 SGCB BBS1 PGBD1 SERINC1 GNA12 MYEF2 TERF1 NRXN3 PDE1A JAM3 GNAO1 MPDZ ZC3H12B ZNF835 CC2D2A LARP6 TTC7B
NALCN GPRASP3 ZNF454 TMEM240 FAM228B ZNF667-AS1 NACC2 BMERB1 PWWP3A MTCL3 CRYZL1 CCP110 MTMR9 ANKRD13B CPLANE1 ULK2 AFF3 C5orf24 APBB1 FAM149A ARL3 CTSF LAS1L FRA10AC1 GET1
CORO2B FAM168B NF1 ADD1 PRUNE2 ZFP2 CASD1 DIPK1A RASSF8 DNM1L PRKACB TTLL7 CAMSAP2 FXYD6 NBEA SEC22C KIAA1755 TNRC6C MAP9 GRIK5 SALL2 BOLA3-DT ZDHHC15 ZMYND11 CADM2
ZFP28 CCDC92 RAB9B HABP4 DMWD CYP2U1 CAMTA1 NFASC GNAQ ARHGEF25 KIDINS220 ZNF415 FAM184A TLCD5 ZNF285 CBX6 IGIP YWHAQ MBNL2 MICAL3 AGAP1 AJM1 ZNF470 H2AZ2 C3orf70
GOLM2 LDLRAD4 RTL6 RUNX1T1 CBX7 HDGFL3 RAB11FIP3 PTK2 PLEKHA3 PTBP2 FRS3 REEP2 ZFR KLC1 SEPTIN7 ZSCAN26 FAM66C LCA5 PNMA1 ABI2 ZHX3 ADGRB3 IFT38 NFIA AKAP11
ZNF471 MRFAP1 GARNL3 PACS2 PRNP ZNF583 KLHL5 FAXC NAPEPLD SPART ZBTB4 UPF3A CNTN1 GPR173 MAP6 FBXL2 SKA2 ZNF781 DIXDC1 MBD5 RBSN MICU3 APPBP2 CHIC1 HECTD2
ZBED8 TCEAL2 NFYB ZBTB41 DNAL1 PRELID3A ZNF25 DNAJC18 KCTD7 ATF2 ZDHHC17 FZD3 CLCN6 MMP16 AP2B1 ST8SIA1 CKB DNAAF9 MINDY2 DCLK2 CPEB1 MAP1B ERC1 ATXN2 NR2F1-AS1
